Organism: Homo sapiens
Source: Harmonizome dataset DGIdb Drug Targets 2026
Set type: drug
Association: protein-drug associations by data aggregation and curation
Measurement: association by data aggregation

Genes (7):
GLS APEX1 USP1 POLK KDM4E MAPT VDR

Set: TETROQUINONE
Link: https://dgidb.org/results?searchType=drug&searchTerms=TETROQUINONE
